# BN-81644

Organism: Homo sapiens
Source: Probes & Drugs

Targets (9):
- SSTR4 (somatostatin receptor 4): cellular pActivity 5.15
- SSTR3 (somatostatin receptor 3): agonist, antagonist; biochemical pActivity 9.2; cellular pActivity 8.88
- CACNA1S (calcium voltage-gated channel subunit alpha1 S): biochemical pActivity 6.89
- SSTR1 (somatostatin receptor 1): cellular pActivity 5.43
- KCNH2 (potassium voltage-gated channel subfamily H member 2): cellular pActivity 6.82
- CACNA1C (calcium voltage-gated channel subunit alpha1 C): biochemical pActivity 6.89
- SSTR5 (somatostatin receptor 5): cellular pActivity 5.66
- CACNA1D (calcium voltage-gated channel subunit alpha1 D): biochemical pActivity 6.89
- CACNA1F (calcium voltage-gated channel subunit alpha1 F): biochemical pActivity 6.89
